dehydroascorbic acid transport
Canis lupus familiaris, Gene Ontology annotations

The directed movement of dehydroascorbate into, out of or within a cell, or between cells, by means of some agent such as a transporter or pore. Dehydroascorbate, 5-(1,2-dihydroxyethyl)furan-2,3,4(5H)-trione, is an oxidized form of vitamin C.

Identifier: GO:0070837
Synonyms: dehydroascorbate transport
Parent terms: is a vitamin transport
Aspect: biological process
Evidence codes: IBA biological aspect of ancestor; IEA electronic annotation

Genes annotated directly (4):
- SLC2A2 (solute carrier family 2 member 2): involved in, IBA; IEA
- SLC2A9 (solute carrier family 2 member 9): involved in, IBA; IEA
- SLC2A1 (solute carrier family 2 member 1): involved in, IBA; IEA
- SLC2A3 (solute carrier family 2 member 3): involved in, IEA; IBA

Genes annotated directly: involved in, IEA (5):
LOC489640, SLC2A10, SLC2A11, SLC2A4, SLC2A8
